INTERFERON BETA
Homo sapiens, DGIdb

Targets (4):
- IFNAR1 (interferon alpha and beta receptor subunit 1): TdgClinicalTrial
- MMP1 (matrix metallopeptidase 1): NCI
- CP (ceruloplasmin): NCI
- IFNAR2 (interferon alpha and beta receptor subunit 2): TdgClinicalTrial
